Set: PMC6206098-41467 2018 6526 MOESM8 ESM.xlsx-SGs nonSGs 2X Down In The three-Unnamed 6
Species: Homo sapiens
Database: Enrichr library Rummagene signatures
Study: PMC6206098
Set type: gene sets mined from supplementary tables of open-access papers
Resource: https://rummagene.com/

Labelled down (314):
EXOSC9, RNASEH2B, MDC1, CKAP5, TRMT2B, KIF11, NUP93, RFC3, MCL1, SSR3, MED30, FOXRED1, HNRNPCL1, DPH6, CHAF1A, SMARCC1, CYB5B, SSRP1, RACGAP1, SNRPA, FDPS, TIAM1, CENPE, TRAPPC9, CEP55,
FANCA, PAICS, CSE1L, DNMT1, MVK, ANAPC11, USP28, POLD3, RUMY2, TBCE, TEDC1, NUP54, CDC6, HROB, SDK1, NSL1, FANCI, TTK, TRIP13, HAUS8, BIRC5, TNPO3, TUBB, TTC27, NCAPH,
DEPDC1, HNRNPCL4, POLE2, RBBP8, DTL, GINS2, MCM7, MCM4, XRCC6, ORC1, RAD51, LMO2, KPNA2, PHB2, AURKB, LIN9, HNRNPC, DHFR2, SNRPD1, MVD, PRIM1, BUD13, NDC80, EPB41, LCORL,
POT1, PRC1, MTHFD1, MCM5, TLR2, GAS2L3, ATF7IP, NBAS, PFDN2, C2CD5, TUBA1B, UBE2S, CHAF1B, SPC25, BCL2, DCPS, RBPJ, HK2, XRCC5, DHX15, RAD21, MCM6, EPG5, H2BC18, ECT2,
RUMY1, WEE1, DUT, POU2F1, NSMCE2, EEFSEC, FBXO5, MCM2, B9D1, NRF1, CLPB, NAA15, ANKRD28, GMPS, RCC1, SRSF7, TOP2A, AURKA, PRORP, SLC20A1, RFC1, GFI1, ACTL6A, RFC2, CLEC2D,
POLD2, ENO1, CYB5R2, SCD, KIF20A, CAPZB, TANGO6, HMGB1, HFE, NUDT21, WDHD1, CDK17, GNB1L, TYRO3, STN1, KNTC1, CCNY, POLA1, CDC20, NUP107, ARL2, SKA1, LRR1, CCBE1, CLSPN,
IPO11, MID1IP1, DYNAP, GAB2, RFC4, MNAT1, RPA3, MIS18BP1, ZMYND8, DDX10, NUF2, RTTN, TICRR, CENPW, CACYBP, RRM1, NDUFAF3, CEP192, FEN1, LAS1L, FANCM, RTEL1, TEDC2, SNRPF, ESPL1,
BUB1B, SMC2, CENPA, HMGCS1, NSMCE1, KHDRBS1, PFAS, MBNL1, HNRNPCL2, MTHFD1L, KNL1, NUDC, TBCD, MTREX, BRCA2, RAD54B, ACSL3, NCAPD2, AKT3, HMBS, MASTL, CACNA2D3, POLE, SPC24, TIMELESS,
FARS2, SUV39H1, TPX2, CDC45, RFC5, DTYMK, HAUS1, SMC4, MRPL23, PLK4, RNGTT, PLK1, RUMY3, POLA2, HAUS4, INCENP, DDX39A, PMF1-BGLAP, COQ5, MMS22L, UTP20, GINS1, NSMCE4A, ITPK1, SRBD1,
PDSS2, HMGCR, FANCC, CCNA2, SMC1A, BRCA1, ATAD5, WDR62, CEP57, MIPEP, PKMYT1, SPAG5, DSCC1, KIF15, STK33, SERGEF, NUDCD3, FOSL1, NARS2, CDT1, HJURP, TRAIP, CHEK2, SMC3, ORC6,
BORA, WDR70, NUP88, CCDC15, CCDC150, MMS19, CDK1, MED27, WDR18, LIG3, SPIDR, EZH2, PDS5A, PPP1R35, NCAPG, MCM3, SAE1, CENPM, COQ2, FH, EXOSC8, STIL, LSM11, MRPS27, CTNNBL1,
PMF1, CENPC, CHEK1, GULP1, ZWINT, KIF23, SNAPC1, SKA3, AGAP1, ANKDD1A, GAB4, NUP85, NUP155, H2AX, RPTOR, RNASEH2A, ATP11C, MYB, RFWD3, LARS2, TUBGCP2, RAD51B, PPA2, TACC3, MYBL2,
RUMY4, SHMT2, GCSH, ALG14, DHFR, RRM2, RBMX, CENPI, MCMBP, GINS3, KIF18A, EXOC4, CIP2A, RANBP1
